Organism: Homo sapiens
Source: Harmonizome dataset DISEASES Text-mining Gene-Disease Association Evidence Scores
Set type: disease
Association: gene-disease associations from automated text-mining of biomedical literature
Measurement: association by text-mining

Genes (129):
KRT9, AAGAB, KRT1, DSP, KRT16, CTSC, SLURP1, JUP, GJB2, KRT6A, DSG1, KRT6B, LORICRIN, KRT10, RHBDF2, GJB3, LYPD2, PKP1, GJB6, SERPINB7, KRT17, GJB4, KANK2, PRPF18, DNAH17,
HID1, KRT81, PKP2, PCSK5, KRT86, TAT, DSC2, KRT24, KRT2, USB1, HS3ST3B1, GJA1, KRTAP11-1, LYNX1, DSC1, RSPO4, TRPV3, SEC14L1, NIPAL4, COL14A1, SOX14, DSG3, CDSN, LGR6, ERBIN,
MBTPS2, EVPL, DSG2, RSPO1, LIPH, LPAR6, FLG, KRT14, HELZ, GRHL2, GJC3, CYGB, SOSTDC1, DSC3, PLAUR, WNT10A, IVL, NPY5R, DSG4, AQP5, DPYS, RARG, NPY1R, GALR2, CCL3L1,
AMER1, SHOC2, UCN, FLNA, NIPA1, DCSTAMP, TGM1, POMP, AANAT, LGMN, DES, ADAM17, WNT7A, KRT5, IKBKG, CTSG, ALDH3A2, GRHL1, SEPTIN9, CST4, GJA4, SPINK5, DSPP, PTEN, SRSF2,
KLK7, UROS, ST14, RECQL4, CTSS, TK1, RYR2, SRY, CPN1, NTRK1, LGR5, TCHH, SLPI, CELA1, CELA3B, CTSL, RTEL1, MICA, BIRC5, DKK1, CXCL8, PTER, COL1A1, COL1A2, GZMB,
LCK, CTSD, CCL3, TYR

Gene list: palmoplantar keratosis
A keratosis characterized by abnormal thickening of the palms and the soles. (Human Disease Ontology, DOID_3390)
